KLF11 (KLF transcription factor 11)
Homo sapiens, ChEA3, GTEx co-expression library

Content: the 300 genes whose expression follows the factor's most closely across GTEx samples

Co-expressed genes (300):
MTMR12 SIAH1 KLF10 ATXN1L ADRB2 ARIH1 EIPR1 DENND4C KLF6 MED13L MYC NACC1 ZNF800 HBP1 ADNP2 C19orf25 GARRE1 AMMECR1L FAM241A SEC24B SDE2 SCAF8 SIN3A PITPNM1 CCNT1
NAT14 SAV1 DDX3X DNAJC5 TGFBR3 DDX19B ARNT FOXN3 RAB39B ATAT1 MMRN2 TMEM161B-DT SIK1 CDK5 KHDC1 ATXN3 ROGDI SNRK DCUN1D3 HAGHL HIPK3 GATD1 CD300LG RYK KLF4
PRKAA1 PDZD11 HSBP1 MIDEAS GDF11 MORN4 EIF4EBP2 FDX2 ADGRL4 CHST10 SFXN1 KBTBD6 ATP6V1D PGRMC2 CDIP1 FGD5 PRXL2B TMEM222 LATS2 LARS2 ARHGEF15 RRAGC CREBBP PSME3IP1 SIRT1
BEX4 AGTR1 TMEM132A NUDT16L1 BAIAP2-DT ADRA2A PRRT3 C12orf76 FGF10-AS1 STK3 PBRM1 NIM1K RAB4B KDM5A ADAP1 JAK1 MPI ATP6V0E2 MRFAP1L1 FAM217B ZBED11 TBC1D13 GPR19 PRDX5 FMN2
BEX3 LMTK3 MLF2 SNW1 SLC10A6 SYT11 CCDC50 STMN3 GDI1 MRPL48 ALKBH6 PIGX PPP1R3F CCDC106 ALG9 HDHD2 NLGN3 CPT1C FUNDC1 B3GAT3 BEX2 RNF208 WNT11 TBCB TTBK1
UVRAG PAFAH1B3 WSB2 TAOK3 MAP7D3 SNAI3-AS1 INHBB SMURF1 STAG1 NUDT3 TBC1D15 EBF1 AGK NETO2 KIF1A PKM TVP23A EVA1C TCEAL2 NRSN2 OCIAD1 CYFIP2 KBTBD11 JAKMIP2 IFI27L2
SNRNP25 SLC71A1 NIPBL REEP2 GRIK4 RNASE4 EGFR NUB1 SLAIN2 BTG1 ASPHD1 LRRC4B CACNG7 COA5 ABHD14A DYNLL2 RNF187 ATF7 CLIP2 SAMD12 SOX17 BNIP2 AKAP8 TRIM2 SNX9
SOX2 RASGEF1A CHD1 FAM168A PER1 ITM2C FAM169A KDM3A LONRF1 B4GALNT4 ASTN1 SF3A1 BRSK1 IGIP LAGE3 ARNT2 TMA7 ZFP36L1 CRMP1 SNPH MYO1C NF2 DDX47 FAM110D DSCAM
FAM13A ARL3 GDAP1 APOO ZNF428 SH3D19 TMEM121 ARF3 ARID2 CIT AHCTF1 RUNDC3A QRICH1 GNAO1 USP46 YWHAE GPR27 APC2 LAPTM4A OTUB1 PFN2 MEGF8 FAIM2 RNF19A SLC22A17
FSD1L NCAM1 ANGPTL2 SHISA7 PPP1R15B ASXL1 SELENOT MEOX1 PEX11B POLR2F LYSMD2 OMG HCN2 KDM7A ZSCAN25 NR4A2 LINC01963 CD36 PHACTR3 PELI2 EHD3 MED29 PALMD PIANP PANX2
CALCOCO2 DLL3 SHE LINC02237 NRCAM TFPT ABHD10 DENND6B FAM171A2 KYAT1 BRINP1 EEF2K UBA2 ASIC1 ATP6V0A1 TMEM179 H2AX ACOT7 BEX1 POU3F3 ENOPH1 SEPTIN10 SKA2 PLEKHB2 NDUFB8
ABCB8 PPP4R3A PNRC1 TNK2 CDK5R1 FGF10 CCM2 PRKACB BCDIN3D-AS1 ATCAY BRD3OS PIK3CA GRIA2 TMEFF2 ATXN7 UBQLN2 CADM2 DLG4 SNU13 RELA KIAA0319 PPP2R2B PCF11 DEAF1 MLLT10
